Organism: Macaca mulatta
Source: Gene Ontology annotations
Aspect: molecular function
Evidence codes: IBA biological aspect of ancestor; IEA electronic annotation; ISS sequence or structural similarity

Genes annotated directly (1):
- CTSH (cathepsin H): enables, IBA; IEA; ISS

Genes annotated directly: enables, IEA (4):
- NKX3-1 (NK3 homeobox 1)
- CASP8 (caspase 8)
- ATP2A3 (ATPase sarcoplasmic/endoplasmic reticulum Ca2+ transporting 3)
- APAF1 (apoptotic peptidase activating factor 1)

GO term: cysteine-type endopeptidase activator activity involved in apoptotic process
Binds to and increases the rate of proteolysis catalyzed by a cysteine-type endopeptidase involved in the apoptotic process.
Identifier: GO:0008656
Parent terms: is a peptidase activator activity involved in apoptotic process; is a cysteine-type endopeptidase regulator activity involved in apoptotic process
